obsolete vesicle tethering involved in exocytosis
Xenopus laevis, Gene Ontology annotations

OBSOLETE. The initial, indirect interaction between a secretory vesicle membrane and a site of exocytosis in the plasma membrane. This interaction is mediated by tethering factors (or complexes), which interact with both membranes. Interaction can occur via direct binding to membrane phospholipids or membrane proteins, or via binding to vesicle coat proteins. This process is distinct from and prior to docking and fusion.

Identifier: GO:0090522
Aspect: biological process
Evidence codes: IEA electronic annotation

Genes annotated directly (3):
- exoc4.L (exocyst complex component 4 L homeolog): acts upstream of or within, IEA
- exoc6.L (exocyst complex component 6 L homeolog): acts upstream of or within, IEA
- exoc6b.S (exocyst complex component 6B S homeolog): acts upstream of or within, IEA
